GO term: promoter-specific chromatin binding
Species: Rattus norvegicus
Database: Gene Ontology annotations
Description: Binding to a section of chromatin that is associated with gene promoter sequences of DNA.
Identifier: GO:1990841
Parent terms: is a chromatin binding
Aspect: molecular function
Evidence codes: IBA biological aspect of ancestor; IDA direct assay; IEA electronic annotation; IMP mutant phenotype; IPI physical interaction; ISO sequence orthology; ISS sequence or structural similarity

Genes annotated directly (30):
- Yy1 (YY1 transcription factor): contributes to, ISO
- Foxo4 (forkhead box O4): enables, IDA PMID:16054032
- Sox10 (SRY-box transcription factor 10): enables, IMP PMID:22037207
- Foxc2 (forkhead box C2): enables, ISS; ISO
- Runx1 (RUNX family transcription factor 1): enables, IDA PMID:19342459
- Esr1 (estrogen receptor 1): enables, IDA PMID:24046281; IEA
- Hdac2 (histone deacetylase 2): enables, IDA PMID:21586557
- Eed (embryonic ectoderm development): contributes to, IEA; ISO
- Tcf7l2 (transcription factor 7 like 2): enables, IDA PMID:21901280
- Egr1 (early growth response 1): enables, IDA PMID:22292946; ISO
- Ppargc1a (PPARG coactivator 1 alpha): enables, IDA PMID:19948729
- Ezh2 (enhancer of zeste 2 polycomb repressive complex 2 subunit): contributes to, IEA; ISO | enables, IEA; ISO
- Usp3 (ubiquitin specific peptidase 3): enables, IDA PMID:16279867
- Dnmt1 (DNA methyltransferase 1): enables, ISS; ISO
- Fos (Fos proto-oncogene, AP-1 transcription factor subunit): enables, IDA PMID:29330744
- Myod1 (myogenic differentiation 1): enables, ISS; ISO
- Pdx1 (pancreatic and duodenal homeobox 1): enables, IDA PMID:19380737
- Rest (RE1-silencing transcription factor): enables, IDA PMID:37402853
- Tp53 (tumor protein p53): enables, ISS; IBA; ISO
- Wdr13 (WD repeat domain 13): enables, IBA; ISO
- Esr2 (estrogen receptor 2): enables, IDA PMID:24046281; IEA
- Znf750 (zinc finger protein 750): enables, IBA; IEA; ISO
- Hsf1 (heat shock transcription factor 1): enables, IDA PMID:26053851
- Suz12 (SUZ12 polycomb repressive complex 2 subunit): contributes to, ISO | enables, IEA; ISO
- Mecp2 (methyl CpG binding protein 2): enables, IDA PMID:21425435; IEA; ISO
- Tp63 (tumor protein p63): enables, IBA; IEA; ISO
- Hdac4 (histone deacetylase 4): enables, IDA PMID:21586557
- Hnrnpu (heterogeneous nuclear ribonucleoprotein U): enables, IDA PMID:19632204; ISS; IBA; IEA; 1 more
- Ahr (aryl hydrocarbon receptor): enables, IPI with Cyp1b1 PMID:31746392
- Ep300 (EP300 lysine acetyltransferase): enables, IDA PMID:21307242

Genes annotated directly: enables, ISO (31):
Atf2 Ddx5 Ehmt2 Ercc1 Ercc3 Ercc4 Fosl1 Foxc1 Gadd45a Gli2 Hnf1b Irf3 Kat8 Kdm1a L3mbtl2 Lhx3 Mybl1 Nr3c1 Polr2a Pparg Prdm15 Rbl2 Sirt1 Stat1 Stat4
Stat5a Taf1 Taf10 Taf5 Trim33 Zic3

Genes annotated directly: enables, IEA; ISO (22):
- Atf4 (activating transcription factor 4)
- Bmi1 (BMI1 proto-oncogene, polycomb ring finger)
- Chd7 (chromodomain helicase DNA binding protein 7)
- Dhx9 (DExH-box helicase 9)
- E2f4 (E2F transcription factor 4)
- Foxo1 (forkhead box O1)
- Hdac1 (histone deacetylase 1)
- Ikzf3 (IKAROS family zinc finger 3)
- Klf4 (KLF transcription factor 4)
- Macroh2a1 (macroH2A.1 histone)
- Med1 (mediator complex subunit 1)
- Ndn (necdin, MAGE family member)
- Nfe2l1 (NFE2 like bZIP transcription factor 1)
- Nipbl (NIPBL, cohesin loading factor)
- Nrl (neural retina leucine zipper)
- Prdm1 (PR/SET domain 1)
- Rbl1 (RB transcriptional corepressor like 1)
- Setdb1 (SET domain bifurcated histone lysine methyltransferase 1)
- Smad3 (SMAD family member 3)
- Zc3h4 (zinc finger CCCH-type containing 4)
- Zfp609 (zinc finger protein 609)
- Zfp683 (zinc finger protein 683)

Genes annotated directly: enables, IBA (6):
- Msl3 (MSL complex subunit 3)
- LOC134479587 (polycomb group RING finger protein 2-like)
- Msl3l2 (male-specific lethal 3-like 2)
- Morf4l2 (mortality factor 4 like 2)
- Morf4l1 (mortality factor 4 like 1)
- Pcgf1 (polycomb group ring finger 1)

Genes annotated directly: enables, ISS; IEA; ISO (6):
- Gtf2b (general transcription factor IIB)
- Gtf2f1 (general transcription factor IIF subunit 1)
- Isl1 (ISL LIM homeobox 1)
- Nup98 (nucleoporin 98 and 96 precursor)
- Pou4f2 (POU class 4 homeobox 2)
- Trim28 (tripartite motif-containing 28)
